# LINC01303

Organism: Homo sapiens
Source: Enrichr library lncHUB lncRNA Co-Expression
Set type: genes whose expression correlates most with the named gene across public RNA-seq samples
Resource: https://amp.pharm.mssm.edu/lnchub/

Genes (100):
FHL3, CD209, ATL3, BATF3, COQ2, MED10, GBE1, CCDC197, RAB23, WFDC10B, MYL9, ADAM19, ANKDD1A, C1QTNF2, ING2, RNASE11, XKR3, SPHK1, GPR21, CD163L1, RAP1A, TICAM2, ASB2, IKBIP, TBXA2R,
SMIM12, BAG2, HMCN2, COLGALT1, TIPE3, GNRHR, FOLR2, ADAP2, MS4A4A, MGARP, PLAU, SEC23A, FBXL13, FLNA, ITGA7, TEX29, SGCA, CASQ2, MSANTD3, RASL12, CD86, CAVIN3, FCGR2A, ACTN1, HIF1A,
SYNC, GIPC3, PDLIM7, CASP4, TGFB1I1, SMIM10, CCL13, PELO, CFL2, IL2RA, ITGA5, LY96, ACOT9, COPZ2, GSTA3, JPH2, C10orf55, PPP1R18, KCNMB1, EOGT, SNX6, DAND5, GPR84, UTP11, P2RY6,
EHBP1L1, LGALS1, AMHR2, SNAPC1, SLC16A3, TAGLN, CYP11A1, HCRTR2, TPM2, PLIN3, C1QA, GPX8, CDKN3, NABP1, TUBB6, MILR1, BMP1, P4HA2, JMJD6, GRAMD1B, OSMR, STK17A, MAP3K7CL, SELENOM, PLEKHO1
